GO term: protein K6-linked ubiquitination
Species: Macaca mulatta
Database: Gene Ontology annotations
Description: A protein ubiquitination process in which a polymer of ubiquitin, formed by linkages between lysine residues at position 6 of the ubiquitin monomers, is added to a protein. K6-linked ubiquitination is involved in DNA repair.
Identifier: GO:0085020
Synonyms: protein K6-linked polyubiquitination
Parent terms: is a protein polyubiquitination
Aspect: biological process
Evidence codes: IEA electronic annotation; ISS sequence or structural similarity

Genes annotated directly (1):
- BRCA1 (BRCA1 DNA repair associated): involved in, IEA; ISS

Genes annotated directly: involved in, IEA (12):
- UBE2T (ubiquitin conjugating enzyme E2 T)
- TRIM21 (tripartite motif containing 21)
- PRKN (parkin RBR E3 ubiquitin protein ligase)
- RNF144A (ring finger protein 144A)
- RNF6 (ring finger protein 6)
- UBE2D3 (ubiquitin conjugating enzyme E2 D3)
- UBE2S (ubiquitin conjugating enzyme E2 S)
- RNF25 (ring finger protein 25)
- UBE2J2 (ubiquitin conjugating enzyme E2 J2)
- RNF14 (ring finger protein 14)
- WDR24 (WD repeat domain 24)
- BARD1 (BRCA1 associated RING domain 1)
